Bartter disease type 1
Rattus norvegicus, Rat Genome Database disease ontology annotations

A Bartter disease that has material basis in homozygous or compound heterozygous mutation in the sodium-potassium-chloride cotransporter-2 gene (SLC12A1) on chromosome 15q21.

Identifier: DOID:0110142
Synonyms: BARTS1; Bartter syndrome type 1; Bartter syndrome type 1 antenatal; Hyperprostaglandin E syndrome 1; HYPOKALEMIC ALKALOSIS WITH HYPERCALCIURIA 1, ANTENATAL; Hypokalemic alkalosis with hypercalciuria, antenatal
Parent terms: is a Bartter disease
Evidence codes: ISO sequence orthology; ISS sequence or structural similarity

Genes annotated directly (1):
- Slc12a1 (solute carrier family 12 member 1): ISO from CTD; ISO from OMIM; ISO from ClinVar PMID:16199547; 1 more
